CASP5
Homo sapiens, miEAA, miRTarBase mature

microRNAs (8):
hsa-miR-143-3p, hsa-miR-1909-5p, hsa-miR-3611, hsa-miR-4480, hsa-miR-4709-3p, hsa-miR-4770, hsa-miR-6088, hsa-miR-943
